Organism: Macaca mulatta
Source: Gene Ontology annotations
Aspect: biological process
Evidence codes: IEA electronic annotation

Genes annotated directly (1):
- HDAC6 (histone deacetylase 6): involved in, IEA

Further genes annotated to more specific terms (69):
- SERP1 (stress associated endoplasmic reticulum protein 1)
- TM7SF3 (transmembrane 7 superfamily member 3)
- STUB1 (STIP1 homology and U-box containing protein 1)
- DNAJC18 (DnaJ heat shock protein family (Hsp40) member C18)
- EDEM2 (ER degradation enhancing alpha-mannosidase like protein 2)
- DDIT3 (DNA damage inducible transcript 3)
- DNAJC3 (DnaJ heat shock protein family (Hsp40) member C3)
- OS9 (OS9 endoplasmic reticulum lectin)
- RNF126 (ring finger protein 126)
- ERO1B (endoplasmic reticulum oxidoreductase 1 beta)
- HSPB8 (heat shock protein family B (small) member 8)
- YOD1 (YOD1 deubiquitinase)
- ATF6 (activating transcription factor 6)
- PARP16 (poly(ADP-ribose) polymerase family member 16)
- ATF6B (activating transcription factor 6 beta)
- HSPA5 (heat shock protein family A (Hsp70) member 5)
- EIF2S1 (eukaryotic translation initiation factor 2 subunit alpha)
- DERL3 (derlin 3)
- QRICH1 (glutamine rich 1)
- TMBIM6 (transmembrane BAX inhibitor motif containing 6)
- HERPUD1 (homocysteine inducible ER protein with ubiquitin like domain 1)
- TSLIG1 (tRNA splicing ligase complex subunit 1)
- ATF3 (activating transcription factor 3)
- ERN1 (endoplasmic reticulum to nucleus signaling 1)
- UFD1 (ubiquitin recognition factor in ER associated degradation 1)
- KLHL15 (kelch like family member 15)
- RHBDD2 (rhomboid domain containing 2)
- ERN2 (endoplasmic reticulum to nucleus signaling 2)
- EDEM3 (ER degradation enhancing alpha-mannosidase like protein 3)
- DNAJC10 (DnaJ heat shock protein family (Hsp40) member C10)
- ERLEC1 (endoplasmic reticulum lectin 1)
- PKM (pyruvate kinase M1/2)
- XBP1 (X-box binding protein 1)
- HSPD1 (heat shock protein family D (Hsp60) member 1)
- RPAP2 (RNA polymerase II associated protein 2)
- DERL1 (derlin 1)
- LOC693438 (heat shock 60kDa protein 1 (chaperonin)-like)
- BAG3 (BAG cochaperone 3)
- RNF7 (ring finger protein 7)
- AATF (apoptosis antagonizing transcription factor)
- SIRT1 (sirtuin 1)
- ABCB10 (ATP binding cassette subfamily B member 10)
- UBR5 (ubiquitin protein ligase E3 component n-recognin 5)
- CUL3 (cullin 3)
- UBR4 (ubiquitin protein ligase E3 component n-recognin 4)
- MANF (mesencephalic astrocyte derived neurotrophic factor)
- VCP (valosin containing protein)
- ERO1A (endoplasmic reticulum oxidoreductase 1 alpha)
- RTCB (RNA 2',3'-cyclic phosphate and 5'-OH ligase)
- CREB3 (cAMP responsive element binding protein 3)
- SERP2 (stress associated endoplasmic reticulum protein family member 2)
- PTPN1 (protein tyrosine phosphatase non-receptor type 1)
- DERL2 (derlin 2)
- DNAJB12 (DnaJ heat shock protein family (Hsp40) member B12)
- OPTN (optineurin)
- HERPUD2 (HERPUD family member 2)
- TMBIM4 (transmembrane BAX inhibitor motif containing 4)
- AMFR (autocrine motility factor receptor)
- ATF4 (activating transcription factor 4)
- PARP8 (poly(ADP-ribose) polymerase family member 8)
- NFE2L2 (NFE2 like bZIP transcription factor 2)
- TMTC4 (transmembrane O-mannosyltransferase targeting cadherins 4)
- DNAJB14 (DnaJ heat shock protein family (Hsp40) member B14)
- WFS1 (wolframin ER transmembrane glycoprotein)
- TBL2 (transducin beta like 2)
- EIF2AK3 (eukaryotic translation initiation factor 2 alpha kinase 3)
- RHBDD1 (rhomboid domain containing 1)
- HSF1 (heat shock transcription factor 1)
- CDK5RAP3 (CDK5 regulatory subunit associated protein 3)

GO term: cellular response to topologically incorrect protein
Any process that results in a change in state or activity of a cell (in terms of movement, secretion, enzyme production, gene expression, etc.) as a result of a protein that is not folded in its correct three-dimensional structure.
Identifier: GO:0035967
Parent terms: is a cellular response to stress; is a response to topologically incorrect protein
Child terms with annotated genes: cellular response to unfolded protein (58); cellular response to misfolded protein (12)
